KIN001-220
Homo sapiens, KEA3, KinomeScan library

Content: kinases bound by a drug in KINOMEscan assays

Kinases bound (190):
MKNK2, SIK2, FGFR2, LCK, COQ8A, BMP2K, CSNK2A1, NEK1, MET, CDK16, MARK4, SBK3, EPHB6, ANKK1, MTOR, PAK3, NEK5, AXL, MUSK, TEC, KIT, PIP4K2B, PKAC, HIPK2, NEK6,
LTK, STK17A, STK11, STK24, TNNI3K, PRP4K, ABL2, RIOK1, TLK1, MP2K4, CDK18, CAMK1G, PLK4, RIPK4, CLK2, PGFRA, MERTK, SRPK1, ACVR1, WEE1, TESK1, ABL1, NEK9, ACVR2A, MAP3K11,
FGR, BLK, LIMK1, PTK2B, RIOK2, RPS6KA1, RET, HIPK1, PI42C, MP2K6, ERBB3, CAMK1D, EGFR, PIK3CA, STK10, BMPR1B, PIK3CD, DAPK1, CDK4, PGFRB, BRAF, DYRK1A, BMPR2, DYRK1B, IGF1R,
DAPK2, CDK7, ULK3, ALK, STK17B, IKBKB, MARK2, PIP5K1A, MAP3K20, MAP3K7, CSNK2A2, AAK1, RPS6KA6, FYN, SRPK2, ULK1, TNIK, LYN, MAP3K9, GRK4, MAPK8, NTRK1, HIPK4, VGFR2, STK33,
FGFR3, WEE2, JAK3, FRK, MAP3K10, GAK, ROS1, PIK3C2G, MAP3K19, EIF2AK4, LIMK2, TLK2, COQ8B, DAPK3, TBK1, EIF2AK2, STK36, EPHA1, FLT3, HIPK3, MAPK10, STK25, PTK6, DDR1, M4K3,
CLK3, TNK1, NEK7, SYK, CDKL2, SRPK3, AMPK, PAK4, JAK1, TYK2, CAMK1, CSF1R, TNK2, TTK, TIE1, MAP3K3, DYRK2, PKNB, RIPK2, FLT4, ERK3, PHKG2, NUAK1, IRAK1, FES,
MYLK4, BMX, MK09, M4K1, M3K2, AURKA, AURKB, RPS6KA3, BTK, CDK17, CLK4, SLK, PTK2, CAMKK2, RPS6KB1, M3K13, IRAK3, HUNK, VGFR1, SIK1, AURKC, ACVR2B, CDKL1, ACVR1B, EPHA6,
MP2K5, CLK1, PFCDPK1, NTRK2, TEK, CDK8, TXK, RIOK3, CIT, KKCC1, STK26, NUAK2, SRC, STK16, FGFR1
